Disease: spinocerebellar ataxia 35
Species: Rattus norvegicus
Database: Rat Genome Database disease ontology annotations
Description: An autosomal dominant cerebellar ataxia that is characterized by a slowly progressive ataxia, tremor, dysarthria and hyperreflexia, has material basis in mutation in the TGM6 gene.
Identifier: DOID:0050982
Synonyms: SCA35; spinocerebellar ataxia type 35; TGM6-RELATED CONDITION
Parent terms: is a autosomal dominant cerebellar ataxia
Evidence codes: ISO sequence orthology

Genes annotated directly (1):
- Tgm6 (transglutaminase 6): ISO from OMIM; ISO from ClinVar PMID:17576681
